GO term: exoribonuclease II activity
Species: Bos taurus
Database: Gene Ontology annotations
Description: Catalysis of the reaction: RNA + H2O = 5'-phosphomononucleotides. Cleaves RNA in the 3' to 5' direction.
Identifier: GO:0008859
Synonyms: RNase II activity
Parent terms: is a 3'-5'-RNA exonuclease activity
Aspect: molecular function
Evidence codes: IEA electronic annotation; ISS sequence or structural similarity

Genes annotated directly (3):
- LOC785868 (exoribonuclease 1-like): enables, IEA
- ERI1 (exoribonuclease 1): enables, IEA
- DIS3L (DIS3 like exosome 3'-5' exoribonuclease): enables, IEA; ISS
